Kindler syndrome
Drosophila melanogaster, Alliance of Genome Resources disease annotations

A skin disease characterized by congenital blistering, skin atrophy, photosensitivity, skin fragility, and scaling.

Identifier: DOID:0060472
Synonyms: Bullous acrokeratotic poikiloderma of kindler and weary; Congenital bullous poikiloderma; FERMT1-RELATED CONDITION; FERMT1-RELATED DISORDERS; hereditary acrokeratotic poikiloderma of Kindler-Weary; Kindler's syndrome
Parent terms: is a epidermolysis bullosa; is a photosensitivity disease; is a periodontal disease; is a Blister
Evidence codes: IEA electronic annotation

Associated genes (2):
- Fit1 (Fermitin 1): implicated via orthology, IEA based on FERMT1 (Hsa), Fermt1 (Mmu), unc-112 (Cel)
- Fit2 (Fermitin 2): implicated via orthology, IEA based on FERMT1 (Hsa), Fermt1 (Mmu), unc-112 (Cel)
